Set: PMC8361022-41467 2021 25195 MOESM5 ESM.xlsx-ST2Down HCC Up eIF6het-Genes Down-regulated In Human HCC And Up-Regulated In Eif6 - Mice
Species: Homo sapiens
Database: Enrichr library Rummagene signatures
Study: PMC8361022
Set type: gene sets mined from supplementary tables of open-access papers
Resource: https://rummagene.com/

Labelled up (18):
NDUFS6, SOD1, ATP5MF, KDELR2, CETN2, NDUFA2, QDPR, MDK, CDO1, KLKB1, IGF1, OTC, RPS17, NDUFS8, NDUFA1, STAT1, IFIT1B, IFIT1
